MEIS2 (Meis homeobox 2)
Homo sapiens, TransmiR v3, ChIP-seq

Level 1: binding at a predicted promoter (168):
hsa-mir-101-2, hsa-mir-10392, hsa-mir-10394, hsa-mir-10396a, hsa-mir-103a-2, hsa-mir-11401, hsa-mir-1208, hsa-mir-12118, hsa-mir-12128, hsa-mir-12136, hsa-mir-1231, hsa-mir-1255b-2, hsa-mir-1257, hsa-mir-1260b, hsa-mir-1265, hsa-mir-1277, hsa-mir-1296, hsa-mir-1301, hsa-mir-1302-10, hsa-mir-1302-3, hsa-mir-1302-5, hsa-mir-1343, hsa-mir-1469, hsa-mir-153-1, hsa-mir-1538,
hsa-mir-15a, hsa-mir-16-1, hsa-mir-1843, hsa-mir-186, hsa-mir-197, hsa-mir-2467, hsa-mir-26a-1, hsa-mir-2861, hsa-mir-3128, hsa-mir-3134, hsa-mir-3155a, hsa-mir-3160-1, hsa-mir-3178, hsa-mir-3180-1, hsa-mir-3180-2, hsa-mir-3188, hsa-mir-3193, hsa-mir-32, hsa-mir-320b-2, hsa-mir-33b, hsa-mir-340, hsa-mir-3611, hsa-mir-3613, hsa-mir-3648-2, hsa-mir-3661,
hsa-mir-3675, hsa-mir-3678, hsa-mir-3679, hsa-mir-3680-2, hsa-mir-3686, hsa-mir-3960, hsa-mir-4257, hsa-mir-4276, hsa-mir-4285, hsa-mir-4304, hsa-mir-4437, hsa-mir-4440, hsa-mir-4441, hsa-mir-4444-1, hsa-mir-4455, hsa-mir-4484, hsa-mir-4488, hsa-mir-4496, hsa-mir-4516, hsa-mir-4633, hsa-mir-4658, hsa-mir-4667, hsa-mir-4678, hsa-mir-4709, hsa-mir-4716,
hsa-mir-4730, hsa-mir-4733, hsa-mir-4737, hsa-mir-4741, hsa-mir-4745, hsa-mir-4746, hsa-mir-4751, hsa-mir-4754, hsa-mir-4756, hsa-mir-4757, hsa-mir-4761, hsa-mir-4767, hsa-mir-4771-2, hsa-mir-4781, hsa-mir-4793, hsa-mir-4795, hsa-mir-4802, hsa-mir-486-1, hsa-mir-493, hsa-mir-4999, hsa-mir-5004, hsa-mir-5010, hsa-mir-5087, hsa-mir-5088, hsa-mir-5093,
hsa-mir-5191, hsa-mir-5194, hsa-mir-548a-2, hsa-mir-548aa-2, hsa-mir-548at, hsa-mir-548ax, hsa-mir-548s, hsa-mir-548t, hsa-mir-550a-3, hsa-mir-5684, hsa-mir-5688, hsa-mir-5696, hsa-mir-570, hsa-mir-5704, hsa-mir-5705, hsa-mir-581, hsa-mir-583, hsa-mir-597, hsa-mir-6072, hsa-mir-6073, hsa-mir-6129, hsa-mir-6131, hsa-mir-6132, hsa-mir-616, hsa-mir-629,
hsa-mir-639, hsa-mir-640, hsa-mir-642a, hsa-mir-650, hsa-mir-6504, hsa-mir-651, hsa-mir-6510, hsa-mir-6511a-2, hsa-mir-6515, hsa-mir-659, hsa-mir-661, hsa-mir-6721, hsa-mir-6724-3, hsa-mir-6728, hsa-mir-6730, hsa-mir-6741, hsa-mir-6752, hsa-mir-6753, hsa-mir-6770-2, hsa-mir-6777, hsa-mir-6796, hsa-mir-6799, hsa-mir-6806, hsa-mir-6825, hsa-mir-6829,
hsa-mir-6835, hsa-mir-6843, hsa-mir-6854, hsa-mir-6859-1, hsa-mir-6859-2, hsa-mir-6877, hsa-mir-7-1, hsa-mir-7-3, hsa-mir-7112, hsa-mir-7152, hsa-mir-7159, hsa-mir-7161, hsa-mir-7850, hsa-mir-7854, hsa-mir-7976, hsa-mir-8063, hsa-mir-8072, hsa-mir-885

Level 2: binding at a promoter supported by high-throughput data (176):
hsa-mir-1180 hsa-mir-1183 hsa-mir-1227 hsa-mir-1233-1 hsa-mir-1233-2 hsa-mir-1236 hsa-mir-1244-1 hsa-mir-1253 hsa-mir-1254-1 hsa-mir-1278 hsa-mir-1289-1 hsa-mir-1291 hsa-mir-130b hsa-mir-151a hsa-mir-15b hsa-mir-16-2 hsa-mir-17 hsa-mir-181a-2 hsa-mir-181b-2 hsa-mir-185 hsa-mir-18a hsa-mir-194-1 hsa-mir-19a hsa-mir-19b-1 hsa-mir-20a
hsa-mir-21 hsa-mir-215 hsa-mir-2909 hsa-mir-301a hsa-mir-301b hsa-mir-3115 hsa-mir-3122 hsa-mir-3136 hsa-mir-3153 hsa-mir-3162 hsa-mir-3163 hsa-mir-3164 hsa-mir-3177 hsa-mir-3179-1 hsa-mir-3179-4 hsa-mir-3181 hsa-mir-3198-2 hsa-mir-3199-2 hsa-mir-339 hsa-mir-3610 hsa-mir-3620 hsa-mir-3652 hsa-mir-3654 hsa-mir-3657 hsa-mir-3662
hsa-mir-3677 hsa-mir-3680-1 hsa-mir-3912 hsa-mir-3916 hsa-mir-3940 hsa-mir-4258 hsa-mir-4263 hsa-mir-4448 hsa-mir-4458 hsa-mir-4467 hsa-mir-4485 hsa-mir-4503 hsa-mir-4512 hsa-mir-4523 hsa-mir-4525 hsa-mir-4534 hsa-mir-454 hsa-mir-4642 hsa-mir-4644 hsa-mir-4659a hsa-mir-4677 hsa-mir-4690 hsa-mir-4691 hsa-mir-4721 hsa-mir-4727
hsa-mir-4738 hsa-mir-4748 hsa-mir-4750 hsa-mir-4769 hsa-mir-4774 hsa-mir-4779 hsa-mir-4800 hsa-mir-491 hsa-mir-5000 hsa-mir-5001 hsa-mir-5009 hsa-mir-5090 hsa-mir-5094 hsa-mir-5187 hsa-mir-548ar hsa-mir-548f-3 hsa-mir-548o-2 hsa-mir-550a-1 hsa-mir-553 hsa-mir-558 hsa-mir-5581 hsa-mir-569 hsa-mir-5692b hsa-mir-5695 hsa-mir-5702
hsa-mir-578 hsa-mir-579 hsa-mir-590 hsa-mir-591 hsa-mir-593 hsa-mir-6070 hsa-mir-6084 hsa-mir-623 hsa-mir-626 hsa-mir-636 hsa-mir-638 hsa-mir-641 hsa-mir-6508 hsa-mir-6511a-1 hsa-mir-6512 hsa-mir-6514 hsa-mir-6516 hsa-mir-658 hsa-mir-664a hsa-mir-664b hsa-mir-671 hsa-mir-6719 hsa-mir-6727 hsa-mir-6739 hsa-mir-6747
hsa-mir-6749 hsa-mir-6750 hsa-mir-6755 hsa-mir-6759 hsa-mir-6769a hsa-mir-6770-1 hsa-mir-6780a hsa-mir-6780b hsa-mir-6785 hsa-mir-6786 hsa-mir-6789 hsa-mir-6793 hsa-mir-6801 hsa-mir-6802 hsa-mir-6803 hsa-mir-6804 hsa-mir-6807 hsa-mir-6816 hsa-mir-6820 hsa-mir-6821 hsa-mir-6823 hsa-mir-6826 hsa-mir-6831 hsa-mir-6833 hsa-mir-6839
hsa-mir-6840 hsa-mir-6848 hsa-mir-6850 hsa-mir-6855 hsa-mir-6859-3 hsa-mir-6869 hsa-mir-6874 hsa-mir-6894 hsa-mir-6895 hsa-mir-7111 hsa-mir-7113 hsa-mir-762 hsa-mir-769 hsa-mir-7855 hsa-mir-7974 hsa-mir-8055 hsa-mir-8077 hsa-mir-877 hsa-mir-92a-1 hsa-mir-940 hsa-mir-941-1 hsa-mir-941-2 hsa-mir-941-3 hsa-mir-941-4 hsa-mir-941-5
hsa-mir-95
